Factor: IRF1 (interferon regulatory factor 1) (part 3 of 5)
Species: Homo sapiens
Database: GTRD 20.06
Method: at least one ChIP-seq meta-cluster of the factor in the promoter, -1000 to +100 bp from the transcription start site

Bound genes, continued:
ENSG00000272931 ENSG00000272933 ENSG00000272967 ENSG00000272980 ENSG00000272994 ENSG00000273004 ENSG00000273015 ENSG00000273062 ENSG00000273106 ENSG00000273129 ENSG00000273154 ENSG00000273155 ENSG00000273179 ENSG00000273184 ENSG00000273189 ENSG00000273217 ENSG00000273249 ENSG00000273269 ENSG00000273270 ENSG00000273272 ENSG00000273297 ENSG00000273331 ENSG00000273340 ENSG00000273341 ENSG00000273345
ENSG00000273432 ENSG00000273472 ENSG00000273571 ENSG00000273596 ENSG00000273654 ENSG00000273674 ENSG00000273724 ENSG00000273734 ENSG00000273812 ENSG00000273942 ENSG00000273961 ENSG00000274006 ENSG00000274086 ENSG00000274154 ENSG00000274173 ENSG00000274212 ENSG00000274230 ENSG00000274256 ENSG00000274259 ENSG00000274265 ENSG00000274293 ENSG00000274322 ENSG00000274346 ENSG00000274396 ENSG00000274430
ENSG00000274605 ENSG00000274760 ENSG00000274836 ENSG00000274864 ENSG00000274915 ENSG00000274922 ENSG00000274949 ENSG00000275103 ENSG00000275198 ENSG00000275294 ENSG00000275359 ENSG00000275372 ENSG00000275613 ENSG00000275630 ENSG00000275645 ENSG00000275646 ENSG00000275674 ENSG00000275693 ENSG00000275945 ENSG00000276087 ENSG00000276100 ENSG00000276116 ENSG00000276141 ENSG00000276185 ENSG00000276302
ENSG00000276609 ENSG00000276706 ENSG00000276722 ENSG00000276771 ENSG00000276784 ENSG00000276805 ENSG00000276859 ENSG00000276991 ENSG00000277035 ENSG00000277072 ENSG00000277108 ENSG00000277142 ENSG00000277269 ENSG00000277320 ENSG00000277427 ENSG00000277460 ENSG00000277469 ENSG00000277496 ENSG00000277502 ENSG00000277511 ENSG00000277524 ENSG00000277563 ENSG00000277602 ENSG00000277694 ENSG00000277718
ENSG00000277782 ENSG00000277830 ENSG00000277922 ENSG00000277981 ENSG00000278013 ENSG00000278050 ENSG00000278144 ENSG00000278200 ENSG00000278324 ENSG00000278330 ENSG00000278454 ENSG00000278708 ENSG00000278773 ENSG00000278922 ENSG00000278952 ENSG00000278966 ENSG00000278998 ENSG00000278999 ENSG00000279029 ENSG00000279063 ENSG00000279075 ENSG00000279082 ENSG00000279086 ENSG00000279114 ENSG00000279140
ENSG00000279143 ENSG00000279161 ENSG00000279164 ENSG00000279212 ENSG00000279227 ENSG00000279229 ENSG00000279235 ENSG00000279257 ENSG00000279259 ENSG00000279283 ENSG00000279306 ENSG00000279320 ENSG00000279329 ENSG00000279343 ENSG00000279362 ENSG00000279363 ENSG00000279366 ENSG00000279396 ENSG00000279407 ENSG00000279422 ENSG00000279430 ENSG00000279446 ENSG00000279489 ENSG00000279491 ENSG00000279539
ENSG00000279562 ENSG00000279584 ENSG00000279588 ENSG00000279591 ENSG00000279601 ENSG00000279602 ENSG00000279605 ENSG00000279613 ENSG00000279628 ENSG00000279631 ENSG00000279673 ENSG00000279691 ENSG00000279692 ENSG00000279708 ENSG00000279711 ENSG00000279713 ENSG00000279742 ENSG00000279744 ENSG00000279753 ENSG00000279775 ENSG00000279789 ENSG00000279799 ENSG00000279809 ENSG00000279821 ENSG00000279852
ENSG00000279859 ENSG00000279861 ENSG00000279865 ENSG00000279879 ENSG00000279886 ENSG00000279901 ENSG00000279942 ENSG00000279988 ENSG00000280035 ENSG00000280042 ENSG00000280046 ENSG00000280085 ENSG00000280129 ENSG00000280140 ENSG00000280161 ENSG00000280167 ENSG00000280186 ENSG00000280187 ENSG00000280194 ENSG00000280196 ENSG00000280211 ENSG00000280232 ENSG00000280247 ENSG00000280261 ENSG00000280265
ENSG00000280277 ENSG00000280284 ENSG00000280326 ENSG00000280331 ENSG00000280351 ENSG00000280363 ENSG00000280367 ENSG00000280426 ENSG00000280440 ENSG00000280530 ENSG00000280571 ENSG00000280607 ENSG00000280649 ENSG00000280671 ENSG00000280734 ENSG00000280778 ENSG00000280852 ENSG00000280893 ENSG00000280987 ENSG00000281010 ENSG00000281039 ENSG00000281162 ENSG00000281267 ENSG00000281311 ENSG00000281348
ENSG00000281501 ENSG00000281676 ENSG00000281938 ENSG00000282199 ENSG00000282278 ENSG00000282358 ENSG00000282381 ENSG00000282501 ENSG00000282527 ENSG00000282682 ENSG00000282827 ENSG00000282836 ENSG00000282840 ENSG00000282870 ENSG00000282988 ENSG00000282995 ENSG00000282996 ENSG00000283064 ENSG00000283142 ENSG00000283189 ENSG00000283201 ENSG00000283208 ENSG00000283224 ENSG00000283229 ENSG00000283263
ENSG00000283299 ENSG00000283321 ENSG00000283352 ENSG00000283367 ENSG00000283411 ENSG00000283440 ENSG00000283515 ENSG00000283528 ENSG00000283549 ENSG00000283563 ENSG00000283577 ENSG00000283580 ENSG00000283590 ENSG00000283618 ENSG00000283627 ENSG00000283635 ENTPD1 ENTPD1-AS1 ENTPD2 ENTPD3-AS1 ENTPD4 ENTPD5 ENTPD6 ENTPD7 ENTR1
ENTREP3 ENY2 EOGT EOLA1 EOLA1-DT EOLA2 EOLA2-DT EOMES EP300 EP300-AS1 EP400 EP400P1 EPAS1 EPB41 EPB41L1 EPB41L2 EPB41L3 EPB41L4B EPB41L5 EPC1 EPC1-AS1 EPC2 EPCAM EPCIP-AS1 EPDR1
EPG5 EPHA2 EPHB2 EPHB3 EPHB4 EPHB6 EPHX2 EPIC1 EPM2A EPM2A-DT EPM2AIP1 EPN1 EPN2-AS1 EPN3 EPOR EPRS1 EPS15 EPS15-AS1 EPS15L1 EPS8 EPS8L1 EPS8L2 EPSTI1 ERAL1 ERAP1
ERAP2 ERBB2 ERBB3 ERBIN ERC1 ERC2 ERCC1 ERCC2 ERCC3 ERCC4 ERCC5 ERCC6 ERCC6L2 ERCC6L2-AS1 ERCC8 ERF ERG28 ERGIC1 ERGIC2 ERGIC3 ERH ERI1 ERI2 ERI3 ERICH1
ERICH6 ERICH6-AS1 ERLEC1 ERLIN1 ERLIN2 ERMAP ERMARD ERMP1 ERN1 ERO1B ERP29 ERP44 ERRFI1 ERV3-1 ERVK3-1 ESCO1 ESCO2 ESD ESF1 ESPL1 ESR2 ESRP1 ESRP2 ESRRA ESS2
ESYT1 ESYT2 ETAA1 ETF1 ETFA ETFB ETFBKMT ETFDH ETFRF1 ETHE1 ETNK1 ETNK1-DT ETS1 ETS1-AS1 ETS2 ETV1 ETV2 ETV3 ETV3L ETV4 ETV5 ETV6 ETV7 EVA1A EVA1A-AS
EVA1B EVA1C EVI2A EVI2B EVI5 EVI5L EVL EVPL EWSAT1 EWSR1 EXD1 EXD2 EXD3 EXO1 EXO5 EXOC1 EXOC2 EXOC3 EXOC3L1 EXOC3L2 EXOC3L4 EXOC4 EXOC5 EXOC6 EXOC6B
EXOC7 EXOC8 EXOSC1 EXOSC10 EXOSC2 EXOSC3 EXOSC4 EXOSC5 EXOSC6 EXOSC7 EXOSC8 EXOSC9 EXPH5 EXT1 EXTL2 EXTL3 EXTL3-AS1 EYA3 EYS EZH1 EZH2 EZR EZR-AS1 F11-AS1 F11R
F2 F2RL1 F3 F8 FA2H FAABTP FAAP100 FAAP20 FAAP24 FABP2 FABP3 FABP5P3 FADD FADS1 FADS2 FADS3 FAF1 FAF2 FAH FAHD1 FAHD2A FAM107B FAM110A FAM111A FAM111A-DT
FAM114A2 FAM117A FAM117B FAM120A FAM120AOS FAM120B FAM120C FAM124A FAM124B FAM131A FAM131B-AS2 FAM131C FAM133B FAM135A FAM135A-AS1 FAM13A FAM13B FAM13C FAM149A FAM149B1 FAM151B FAM151B-DT FAM156A FAM161A FAM161B
FAM162A FAM163A FAM167A FAM168A FAM168B FAM171A2 FAM171B FAM174A FAM174A-DT FAM174B FAM174C FAM185A FAM186B FAM187A FAM193A FAM193B FAM199X FAM204A FAM20A FAM20B FAM216A FAM217B FAM218A FAM219A FAM219B
FAM21EP FAM220A FAM221A FAM221B FAM222A FAM222B FAM225B FAM227A FAM227B FAM228B FAM229B FAM234A FAM234B FAM241A FAM241B FAM24B FAM32A FAM3A FAM3C FAM3D FAM43A FAM47E FAM53A FAM53B FAM76A
FAM76B FAM78B FAM81A FAM86B1 FAM86C1P FAM86C2P FAM86DP FAM86EP FAM86FP FAM86HP FAM86JP FAM86KP FAM86MP FAM87B FAM89A FAM89B FAM8A1 FAM91A1 FAM9B FAN1 FANCA FANCB FANCD2 FANCE FANCG
FANCI FANCL FANCM FANK1 FAR1 FAR2 FAR2-AS1 FARP1 FARP2 FARS2 FARSA FARSB FAS FASN FASTK FASTKD1 FASTKD2 FASTKD3 FASTKD4 FASTKD5 FAT1 FAU FAUP4 FAXDC2 FBF1
FBH1 FBLIM1 FBLN2 FBLN7 FBN1 FBN1-DT FBRS FBRSL1 FBXL12 FBXL13 FBXL16 FBXL17 FBXL18 FBXL19 FBXL19-AS1 FBXL2 FBXL20 FBXL3 FBXL4 FBXL5 FBXL6 FBXL8 FBXL9P FBXO11 FBXO15
FBXO16 FBXO17 FBXO21 FBXO22 FBXO24 FBXO25 FBXO27 FBXO28 FBXO3 FBXO30 FBXO31 FBXO32 FBXO33 FBXO34 FBXO34-AS1 FBXO36 FBXO38 FBXO4 FBXO42 FBXO43 FBXO45 FBXO46 FBXO47 FBXO48 FBXO5
FBXO6 FBXO7 FBXO8 FBXO9 FBXW11 FBXW2 FBXW5 FBXW7 FBXW8 FBXW9 FCAMR FCAR FCER1G FCF1 FCGR1BP FCGR2A FCGRT FCHO1 FCHO2 FCHSD1 FCHSD2 FCMR FCN1 FCRL2 FCRL6
FCSK FDFT1 FDPS FDX1 FDX2 FDXACB1 FDXR FECH FEM1A FEM1B FEM1C FEN1 FENDRR FER FER1L4 FERMT1 FERMT2 FERMT3 FERRY3 FES FEZ2 FFAR2 FFAR4 FGA FGD2
FGD4 FGD5-AS1 FGD6 FGF12 FGF14 FGF14-AS2 FGF2 FGF22 FGF7 FGF9 FGFBP1 FGFR1 FGFR1OP2 FGFR3 FGFR4 FGFRL1 FGGY FGL1 FGR FH FHDC1 FHIP1A FHIP1A-DT FHIP1B FHIT
FHL1P1 FHL2 FHL3 FHOD1 FIBP FICD FIG4 FIGNL1 FIP1L1 FIRRE FIRRM FIS1 FITM2 FIZ1 FJX1 FKBP10 FKBP11 FKBP14 FKBP15 FKBP1A FKBP1B FKBP2 FKBP3 FKBP4 FKBP5
FKBP7 FKBP8 FKBP9 FKBPL FKTN FKTN-AS1 FLAD1 FLCN FLG-AS1 FLI1 FLII FLJ13224 FLJ30679 FLJ33534 FLJ38576 FLJ40288 FLJ46284 FLNA FLNB FLNC-AS1 FLOT1 FLRT3 FLT1P1 FLT3LG FLVCR1
FLVCR1-DT FLVCR2 FLYWCH1 FLYWCH2 FMC1 FMC1-LUC7L2 FMN1 FMNL1 FMNL2 FMNL3 FMO4 FMO5 FMR1 FMR1-AS1 FN1 FN3K FN3KRP FNBP4 FNDC11 FNDC3A FNDC3B FNIP1 FNIP2 FNTA FNTB
FO704657.1 FOCAD FOCAD-AS1 FOLR2 FOS FOSB FOSL1 FOSL2 FOSL2-AS1 FOXA1 FOXA2 FOXA3 FOXB1 FOXD1 FOXD3 FOXD3-AS1 FOXF1 FOXJ1 FOXJ3 FOXK2 FOXL1 FOXM1 FOXN2 FOXN3 FOXN3-AS1
FOXO3 FOXO4 FOXP1 FOXP2 FOXP4 FOXP4-AS1 FOXQ1 FOXRED1 FOXRED2 FP325332.1 FP565171.1 FPGS FPGT FPGT-TNNI3K FPR1 FPR2 FRA10AC1 FRAS1 FRAT1 FRAT2 FRG1 FRG1-DT FRG1BP FRG1CP FRG1HP
FRG1JP FRK FRMD3 FRMD4B FRMD5 FRMD6 FRMD6-AS1 FRMD8 FRRS1 FRS2 FRS3 FRYL FSAF1 FSBP FSCN1 FSCN3 FSD1 FSD1L FSIP1 FST FSTL3 FSTL4 FTH1 FTL FTO
FTSJ1 FTSJ3 FTX FUBP1 FUBP3 FUCA1 FUCA2 FUNDC1 FUNDC2 FUOM FUS FUT1 FUT6 FUT8 FUZ FXN FXR1 FXR2 FXYD2 FXYD3 FXYD5 FXYD6 FYB1 FYCO1 FYN
FYRD1 FYTTD1 FZD1 FZD10 FZD10-AS1 FZD2 FZD4 FZD4-DT FZD5 FZD6 FZD7 FZD8 FZD9 FZR1 G2E3 G3BP1 G3BP2 G6PC3 G6PD GAA GAB1 GAB2 GABARAP GABARAPL1 GABARAPL2
GABBR1 GABPA GABPB1 GABPB2 GABRB3 GABRE GABRP GAD1 GADD45A GADD45B GADD45G GADD45GIP1 GAK GAL3ST4 GALC GALE GALK1 GALK2 GALM GALNS GALNT10 GALNT11 GALNT12 GALNT14 GALNT18
GALNT3 GALNT4 GALNT5 GALNT6 GALNT7 GALNT9 GALNTL6 GALR1 GALT GAMT GAN GANAB GANC GAPDH GAPDHP49 GAPT GAPVD1 GAR1 GAR1-DT GAREM1 GARIN5A GARNL3 GARRE1 GARS1 GART
GAS2 GAS2L1 GAS2L3 GAS5 GAS6-DT GAS7 GATA2 GATA6-AS1 GATAD1 GATAD2A GATAD2B GATB GATC GATD3 GATM GBA1 GBA1LP GBA2 GBF1 GBP1 GBP1P1 GBP2 GBP3 GBP4 GBP5
GBP6 GBX1 GCA GCAT GCAWKR GCC1 GCC2 GCC2-AS1 GCDH GCFC2 GCH1 GCHFR GCK GCLC GCLM GCN1 GCNT1 GCNT2 GCNT2P1 GCNT3 GCOM1 GCSAM GCSAML GCSH GDA
GDAP1 GDAP2 GDE1 GDF15 GDF5 GDF9 GDI2 GDPD1 GDPD5 GDPGP1 GEM GEMIN4 GEMIN5 GEMIN6 GEMIN7 GEMIN8 GEN1 GET1 GET3 GET4 GFER GFI1 GFI1B GFM1 GFM2
GFOD1 GFOD2 GFOD3P GFPT1 GFPT2 GFUS GFY GGA1 GGA2 GGA3 GGACT GGCT GGCX GGH GGN GGNBP2 GGPS1 GGT7 GHDC GHET1 GHITM GHR GID4 GID8 GIGYF2
GIHCG GIMAP1 GIMAP1-GIMAP5 GIMAP2 GIMAP4 GIMAP5 GIMAP8 GIN1 GINM1 GINS1 GINS2 GINS3 GINS4 GIPC1 GIPC2 GIPR GIRGL GIT1 GIT2 GJA3 GJB3 GJB4 GJC1 GJC2 GK5
GLA GLB1 GLB1L GLCCI1 GLCE GLDC GLE1 GLG1 GLI1 GLI4 GLIPR1 GLIPR1L2 GLIS2 GLIS3 GLMN GLMP GLO1 GLOD4 GLOD5 GLRX GLRX2 GLRX3 GLRX5 GLS GLT8D1
GLT8D2 GLTC1 GLTP GLUD1 GLUD1P2 GLUD1P3 GLUL GLYCTK GLYR1 GM2A GMCL1 GMDS GMDS-DT GMEB1 GMEB2 GMFB GMFG GMIP GMNN GMPPA GMPPB GMPR2 GMPS GNA11 GNA12
GNA13 GNA14 GNA15-DT GNAI1 GNAI2 GNAI3 GNAL GNAQ GNAS GNAS-AS1 GNAZ GNB1 GNB1-DT GNB1L GNB2 GNB4 GNB5 GNE GNG4 GNG5 GNG7 GNGT2 GNL1 GNL2 GNL3
GNL3L GNLY GNPAT GNPDA2 GNPNAT1 GNRHR2 GNS GOLGA1 GOLGA2 GOLGA2P5 GOLGA3 GOLGA4 GOLGA5 GOLGA7 GOLGA7B GOLGA8B GOLGB1 GOLIM4 GOLM1 GOLM2 GOLPH3 GOLPH3L GOLT1B GON4L GON7
GOPC GORAB GORAB-AS1 GORASP1 GORASP2 GOSR1 GOSR2 GOT1 GOT1-DT GOT2 GP1BA GPA33 GPALPP1 GPAM GPANK1 GPATCH11 GPATCH2 GPATCH2L GPATCH3 GPATCH4 GPATCH8 GPBP1 GPBP1L1 GPC1 GPC2
GPC5 GPCPD1 GPD1 GPD1L GPD2 GPER1 GPHN GPHRA GPHRB GPI GPKOW GPLD1 GPM6A GPN1 GPN2 GPN3 GPNMB GPR107 GPR108 GPR132 GPR137 GPR137C GPR141 GPR146 GPR150
GPR155 GPR157 GPR158 GPR160 GPR173 GPR176 GPR176-DT GPR18 GPR180 GPR183 GPR19 GPR199P GPR3 GPR35 GPR37 GPR42 GPR63 GPR65 GPR84 GPR89P GPRASP3 GPRC5A GPRC5C GPRC5D-AS1 GPS1
GPS2 GPSM2 GPSM3 GPT2 GPX1 GPX4 GPX8 GRAMD1A GRAMD1B GRAMD1C GRAMD2A GRAMD2B GRB14 GRB2 GRB7 GREB1L GREB1L-DT GRHL1 GRHL2 GRHL2-DT GRHL3 GRHPR GRIA4 GRID1-AS2 GRIK1-AS3
GRIK4 GRIN1 GRINA GRIP2 GRIPAP1 GRK1 GRK2 GRK3 GRK3-AS1 GRK4 GRK5 GRK6 GRN GRPEL1 GRPEL2 GRSF1 GRTP1 GRWD1 GSAP GSDMA GSDMB GSDMC GSDMD GSE1 GSK3A
GSK3B GSK3B-DT GSKIP GSN GSN-AS1 GSPT1 GSR GSS GSTA4 GSTCD GSTM1 GSTM2 GSTM3 GSTM4 GSTO1 GSTO2 GSTP1 GSTZ1 GTF2A1 GTF2A1-AS1 GTF2A2 GTF2B GTF2E1 GTF2E2 GTF2F1
GTF2F2 GTF2H1 GTF2H2C GTF2H3 GTF2H4 GTF2H5 GTF2I GTF2IP12 GTF2IP4 GTF2IRD1 GTF2IRD1P1 GTF3A GTF3C1 GTF3C2 GTF3C2-AS2 GTF3C3 GTF3C4 GTF3C5 GTF3C6 GTPBP1 GTPBP2 GTPBP3 GTPBP4 GTPBP6 GTPBP8
GTSE1 GTSE1-DT GTSF1 GUCD1 GUCY1A1 GUCY1B2 GUCY2C GUF1 GUK1 GULP1 GUSB GUSBP1 GUSBP11 GUSBP2 GUSBP5 GVINP1 GVQW3 GXYLT1 GXYLT2 GYG1 GYPC GYS1 GZF1 H1-10 H1-2
H1-3 H1-4 H2AC10P H2AC11 H2AC12 H2AC13 H2AC14 H2AC15 H2AC16 H2AC17 H2AC20 H2AC21 H2AC25 H2AC4 H2AC6 H2AC7 H2AC8 H2AJ H2AX H2AZ1 H2AZ2 H2AZ2-DT H2BC10 H2BC11 H2BC12
H2BC13 H2BC14 H2BC15 H2BC16P H2BC17 H2BC18 H2BC21 H2BC26 H2BC3 H2BC4 H2BC5 H2BC6 H2BC7 H2BC8 H2BC9 H3-3A H3-3B H3C1 H3C10 H3C11 H3C12 H3C4 H3C6 H3C7 H3C9P
H3P3 H4C1 H4C11 H4C12 H4C13 H4C16 H4C2 H4C3 H4C4 H4C5 H4C6 H4C8 H6PD HABP4 HACD1 HACD2 HACD3 HACD4 HACE1 HACL1 HACL2 HADH HADHA HADHB HAGH
HAGHL HAL HAP1 HAPSTR1 HAR1B HARBI1 HARS1 HARS2 HAS1 HAS3 HASPIN HAT1 HAUS1 HAUS2 HAUS3 HAUS4 HAUS5 HAUS5-DT HAUS6 HAUS7 HAUS8 HAVCR1 HAVCR2 HAX1 HBD
HBE1 HBG2 HBM HBP1 HBS1L HBZ HCAR2 HCAR3 HCFC1 HCFC1R1 HCFC2 HCG15 HCG18 HCG20 HCG25 HCG27 HCK HCLS1 HCN3 HCP5 HDAC1 HDAC10 HDAC11 HDAC11-AS1 HDAC2
HDAC3 HDAC4 HDAC4-AS1 HDAC5 HDAC6 HDAC7 HDAC8 HDAC9 HDC HDDC3 HDGF HDGFL2 HDHD2 HDHD3 HDHD5 HDIP1 HDLBP HEATR1 HEATR5A HEATR5A-DT HEATR5B HEATR6 HEBP1 HEBP2 HECA
HECTD1 HECTD2 HECTD3 HECTD4 HECW1 HECW1-IT1 HECW2 HECW2-AS1 HEG1 HEIH HELB HELQ HELZ HELZ2 HEMGN HEMK1 HEMK2 HENMT1 HERC1 HERC3 HERC4 HERC5 HERC6 HERPUD1 HERPUD2
HERPUD2-AS1 HES1 HES6 HEXA HEXA-AS1 HEXB HEXD HEXIM1 HEXIM2 HEY1 HEY2 HEY2-AS1 HFM1 HGD HGFAC HGH1 HGS HGSNAT HHAT HHEX HHLA2 HIBADH HIBCH HIC1 HIF1A
HIF1A-AS3 HIF1AN HIGD1A HIGD2A HIKESHI HILPDA HILPDA-AS1 HINFP HINT1 HINT2 HINT3 HIP1 HIPK1 HIPK1-AS1 HIPK3 HIRA HIRIP3 HIST1H3B HIST1H3C HIVEP1 HIVEP2 HIVEP3 HJURP HK1 HK2
HK2-DT HLA-A HLA-B HLA-C HLA-DMA HLA-DPA1 HLA-DQA1 HLA-DQB1-AS1 HLA-DRA HLA-E HLA-F HLA-F-AS1 HLA-J HLA-K HLA-V HLCS HLF HLTF HLX HLX-AS1 HM13 HM13-AS1 HMBOX1 HMBS HMCES
HMG20A HMG20B HMGA1 HMGA2 HMGB1 HMGB2 HMGB3 HMGB3P22 HMGCL HMGCR HMGCS1 HMGCS2 HMGN1 HMGN2 HMGN3-AS1 HMGN4 HMGN5 HMGXB3 HMGXB4 HMMR HMOX1 HMOX2 HMX3 HNF1A-AS1 HNF1B
HNF4A HNF4G HNMT HNRNPA0 HNRNPA1 HNRNPA2B1 HNRNPA3 HNRNPAB HNRNPC HNRNPD HNRNPDL HNRNPF HNRNPH1 HNRNPH2 HNRNPH3 HNRNPK HNRNPL HNRNPLL HNRNPM HNRNPR HNRNPU HNRNPUL1 HNRNPUL2 HNRNPUL2-BSCL2 HOMER1
HOMER2 HOMEZ HOOK2 HOOK3 HOPX HOTAIRM1 HOXA-AS3 HOXA10 HOXA10-HOXA9 HOXA11-AS HOXA13 HOXA4 HOXA6 HOXA7 HOXA9 HOXB-AS1 HOXB-AS3 HOXB13 HOXB2 HOXB3 HOXB6 HOXB8 HOXC-AS2 HOXC13 HOXC6
HOXD1 HOXD3 HOXD8 HP1BP3 HPCA HPCAL1 HPCAL4 HPDL HPF1 HPGD HPN HPS1 HPS3 HPS4 HPS5 HPS6 HPSE HRAS HRH1 HRH2 HRK HROB HS1BP3 HS1BP3-IT1 HS2ST1
HS3ST1 HS3ST3B1 HS6ST1 HSBP1 HSCB HSD11B1 HSD11B1-AS1 HSD11B1L HSD11B2 HSD17B1 HSD17B1-AS1 HSD17B10 HSD17B11 HSD17B12 HSD17B14 HSD17B2 HSD17B4 HSD17B6 HSD17B7 HSD17B7P2 HSD17B8 HSD3B7 HSDL1 HSDL2 HSF1
HSF2 HSF2BP HSH2D HSP90AA1 HSP90AB1 HSP90B1 HSPA13 HSPA14 HSPA1A HSPA1B HSPA1L HSPA4 HSPA5 HSPA5-DT HSPA6 HSPA8 HSPA9 HSPB1 HSPB6 HSPB9 HSPBAP1 HSPBP1 HSPD1 HSPE1 HSPE1-MOB4
HSPE1P19 HSPE1P28 HSPG2 HSPH1 HTATIP2 HTATSF1 HTD2 HTR3A HTR5A HTR7 HTR7P1 HTRA2 HTT HTT-AS HUS1 HUWE1 HVCN1 HYAL1 HYAL2 HYAL3 HYCC1 HYCC2 HYI HYKK HYMAI
HYOU1 HYPK IAH1 IARS1 IARS2 IBA57 IBA57-DT IBTK ICAM1 ICAM2 ICAM3 ICAM4 ICAM4-AS1 ICAM5 ICE1 ICE2 ICMT ICMT-DT ID1 ID2 ID2-AS1 ID3 IDE IDH1 IDH1-AS1
IDH2 IDH3A IDH3B IDH3G IDI1 IDNK IDO1 IDS IDUA IER2 IER3 IER3IP1 IER5 IER5L IFFO1 IFFO2 IFI16 IFI27 IFI27L1 IFI27L2 IFI30 IFI35 IFI44 IFI44L IFI6
IFIH1 IFIT1 IFIT2 IFIT3 IFIT5 IFITM1 IFITM2 IFITM3 IFITM3P2 IFNA1 IFNA14 IFNA17 IFNA2 IFNAR1 IFNAR2 IFNB1 IFNGR1 IFNGR2 IFNL1 IFNLR1 IFRD1 IFRD2 IFT122 IFT140 IFT172
IFT20 IFT22 IFT25 IFT27 IFT38 IFT43 IFT46 IFT52 IFT54 IFT56 IFT57 IFT70A IFT70B IFT74 IFT74-AS1 IFT80 IFT88 IFTAP IGF1R IGF2BP2 IGF2BP2-AS1 IGF2BP3 IGF2R IGFBP6 IGFBP7
IGFL2 IGFL2-AS1 IGFLR1 IGHMBP2 IGHVII-44-2 IGSF3 IGSF6 IGSF8 IGSF9 IGSF9B IK IKBIP IKBKB-DT IKBKE IKBKE-AS1 IKBKG IKZF1 IKZF2 IKZF3 IKZF4 IKZF5 IL10 IL10RA IL10RB IL11RA
IL12A IL12B IL12RB1 IL15 IL15RA IL16 IL17B IL17RA IL17RB IL17RC IL18 IL18BP IL18R1 IL1A IL1B IL1R1 IL1RAP IL1RN IL2 IL20RA IL21R IL23A IL27 IL31RA IL32
IL33 IL3RA IL4I1 IL5 IL5RA IL6 IL6R IL6R-AS1 IL6ST IL6ST-DT IL7 IL7R ILDR1 ILDR2 ILF2 ILF3 ILF3-DT ILK ILRUN ILRUN-AS1 IMMP1L IMMP2L IMMT IMP3 IMP4
IMPA1 IMPA2 IMPACT IMPDH1 IMPDH2 INAFM1 INAVA INCA1 INCENP ING1 ING2 ING2-DT ING3 ING4 ING5 INGX INHBA INHBA-AS1 INHBE INIP INKA1 INKA2 INKA2-AS1 INO80 INO80B
INO80B-WBP1 INO80C INO80D INO80E INPP1 INPP4A INPP4B INPP5A INPP5B INPP5D INPP5F INPP5K INPPL1 INSIG1 INSIG1-DT INSIG2 INSR INTS1 INTS10 INTS11 INTS12 INTS13 INTS14 INTS2 INTS3
INTS4 INTS5 INTS6 INTS6-AS1 INTS6L INTS6L-AS1 INTS7 INTS8 INTS9 INTU INVS IP6K1 IP6K2 IPCEF1 IPMK IPO11 IPO13 IPO4 IPO7 IPO8 IPO9 IPO9-AS1 IPPK IQANK1 IQCB1
IQCC IQCE IQCH IQCH-AS1 IQCK IQCN IQGAP1 IQGAP2 IQGAP2-AS1 IQGAP3 IQSEC1 IQUB IRAG1-AS1 IRAK1BP1 IRAK2 IRAK3 IRAK4 IREB2 IRF1 IRF2 IRF2-DT IRF2BP1 IRF2BP2 IRF2BPL IRF3
IRF5 IRF6 IRF7 IRF8 IRF9 IRGQ IRS1 IRS2 IRX3 IRX5 ISCA1 ISCA2 ISCU ISG15 ISG20 ISG20L2 ISL1 ISL1-DT ISL2 ISLR2 ISM2 ISOC1 ISOC2 IST1 ISY1
ISY1-RAB43 ISYNA1 ITCH ITFG1 ITFG2 ITFG2-AS1 ITGA1 ITGA2 ITGA2-AS1 ITGA2B ITGA3 ITGA6 ITGA7 ITGA9-AS1 ITGAE ITGAL ITGAV ITGAX ITGB1 ITGB1-DT ITGB1BP1 ITGB2 ITGB2-AS1 ITGB3BP ITGB4
ITGB5 ITGB6 ITK ITM2C ITPA ITPKA ITPKB ITPKC ITPR1 ITPR1-DT ITPR2 ITPR3 ITPRID2 ITPRIP ITPRIPL2 ITSN1 ITSN2 IVD IVL IVNS1ABP IWS1 IZUMO1 IZUMO4 JADE1 JADE2
JAG1 JAG2 JAGN1 JAK1 JAK2 JAK3 JAKMIP1 JAKMIP1-DT JAM3 JAML JARID2 JARID2-AS1 JDP2 JKAMP JMJD1C JMJD4 JMJD6 JMJD7 JMJD8 JMY JOSD1 JOSD2 JPH4 JPT1 JPT2
JPX JRK JRKL JSRP1 JTB JTB-DT JUN JUNB JUND JUP KALRN KANK1 KANK1-AS1 KANK2 KANK3 KANSL1 KANSL1-AS1 KANSL1L KANSL2 KANSL3 KANTR KARS1 KAT14 KAT2A KAT2B
KAT5 KAT6A KAT6B KAT7 KAT8 KATNA1 KATNAL1 KATNAL2 KATNB1 KATNBL1 KATNIP KAZALD1 KAZALD1-DT KAZN KBTBD11-OT1 KBTBD2 KBTBD3 KBTBD4 KBTBD6 KBTBD6-DT KBTBD7 KBTBD8 KCMF1 KCNAB2 KCNB2
KCNC3 KCNC4 KCNE1 KCNE2 KCNE3 KCNG3 KCNH4 KCNH6 KCNH8 KCNIP2 KCNIP2-AS1 KCNIP3 KCNIP4 KCNJ11 KCNJ2 KCNJ2-AS1 KCNJ5-AS1 KCNK1 KCNK5 KCNN1 KCNN3 KCNN4 KCNQ1OT1 KCNQ4 KCNS1
KCNV1 KCP KCTD1 KCTD10 KCTD11 KCTD13 KCTD14 KCTD15 KCTD16 KCTD17 KCTD18 KCTD19 KCTD2 KCTD20 KCTD21 KCTD21-AS1 KCTD3 KCTD4 KCTD5 KCTD6 KCTD7 KCTD9 KDELR1 KDELR2 KDELR3
KDF1 KDM1A KDM1B KDM2A KDM2B KDM3A KDM3B KDM4A KDM4B KDM4C KDM4D KDM5A KDM5B KDM5C KDM6A KDM6B KDM7A KDM8 KDSR KEAP1 KEL KGD4 KHDC4 KHDRBS1 KHDRBS3
KHK KHNYN KHSRP KIAA0040 KIAA0232 KIAA0319 KIAA0319L KIAA0513 KIAA0586 KIAA0753 KIAA0825 KIAA0930 KIAA1143 KIAA1191 KIAA1217 KIAA1549 KIAA1586 KIAA2013 KIDINS220 KIF11 KIF12 KIF13A KIF13B KIF14 KIF15
KIF16B KIF17 KIF18A KIF18B KIF19 KIF1B KIF1C KIF20A KIF20B KIF21A KIF21B KIF22 KIF23 KIF23-AS1 KIF27 KIF2A KIF2C KIF3A KIF3B KIF3C KIF4A KIF5A KIF5B KIF5C KIF6
KIF9 KIFAP3 KIFBP KIFC1 KIFC2 KIFC3 KIN KIR3DX1 KIZ KLC1 KLC3 KLC4 KLF10 KLF11 KLF13 KLF15 KLF16 KLF17P2 KLF2 KLF2-DT KLF4 KLF5 KLF6 KLF7 KLHDC1
KLHDC10 KLHDC2 KLHDC3 KLHDC4 KLHDC8B KLHDC9 KLHL12 KLHL17 KLHL18 KLHL20 KLHL21 KLHL22 KLHL24 KLHL25 KLHL26 KLHL27 KLHL28 KLHL29 KLHL32 KLHL34 KLHL35 KLHL42 KLHL5 KLHL6 KLHL6-AS1
KLHL7 KLHL8 KLK10 KLK13 KLK2 KLK4 KLK8 KLLN KLRD1 KLRG1 KMO KMT2A KMT2B KMT2C KMT2D KMT2E KMT5A KMT5B KMT5C KNL1 KNOP1 KNSTRN KNTC1 KPNA1 KPNA2
KPNA3 KPNA4 KPNA5 KPNA6 KPNB1 KPNB1-DT KPRP KPTN KRABD2 KRABD3 KRABD4 KRABD5 KRAS KRCC1 KREMEN1 KREMEN2 KRI1 KRIT1 KRR1 KRT10 KRT10-AS1 KRT15 KRT16 KRT17 KRT18
KRT19 KRT19P2 KRT23 KRT26 KRT36 KRT39 KRT5 KRT6C KRT8 KRT80 KRT8P12 KRTAP19-3 KRTAP2-3 KRTAP29-1 KRTAP3-1 KRTAP4-6 KRTAP4-7 KRTAP5-7 KRTAP5-AS1 KRTAP9-2 KRTCAP2 KRTCAP3 KSR1 KSR2 KTI12
KTN1 KTN1-AS1 KXD1 KYAT1 KYAT3 L1TD1 L2HGDH L3HYPDH L3MBTL1 L3MBTL2 L3MBTL3 L3MBTL4 LACC1 LACTB LACTB2-AS1 LAD1 LAG3 LAIR1 LAMA2 LAMA3 LAMA4 LAMB1 LAMB3 LAMC2 LAMP1
LAMP2 LAMP3 LAMTOR1 LAMTOR2 LAMTOR3 LAMTOR4 LAMTOR5 LAMTOR5-AS1 LANCL1 LANCL2 LAP3 LAPTM4A LARGE1 LARGE2 LARP1 LARP1B LARP4 LARP4B LARP7 LARS1 LARS2 LAS1L LASP1 LAT LAT2
LATS1 LATS2 LAX1 LBH LBHD1 LBR LBX1 LBX2 LBX2-AS1 LCA5 LCA5L LCDR LCLAT1 LCMT1 LCMT1-AS1 LCMT2 LCN2 LCORL LCP1 LCP2 LDAF1 LDAH LDB1 LDHA LDHB
LDHD LDLR LDLRAD4 LDLRAP1 LEF1 LEKR1 LEMD1 LEMD2 LEMD3 LENEP LENG1 LENG8 LENG8-AS1 LENG9 LEO1 LEPR LEPROT LEPROTL1 LERFS LETM1 LETM2 LETMD1 LFNG LGALS1 LGALS12
LGALS2 LGALS3BP LGALS8 LGALS9 LGALSL LGMN LGR5 LHFPL2 LHPP LHX1 LHX2 LHX4 LIAS LIAT1 LIF-AS2 LIG1 LIG3 LIG4 LILRA1 LILRA2 LILRB2 LILRB4 LIMA1 LIMD1 LIMK1
LIMK2 LIMS1 LIN37 LIN52 LIN54 LIN7B LIN7C LIN9 LINC-PINT LINC00051 LINC00112 LINC00240 LINC00278 LINC00304 LINC00339 LINC00365 LINC00426 LINC00460 LINC00467 LINC00471 LINC00477 LINC00479 LINC00484 LINC00506 LINC00513
LINC00523 LINC00528 LINC00543 LINC00574 LINC00607 LINC00620 LINC00629 LINC00642 LINC00652 LINC00661 LINC00662 LINC00665 LINC00667 LINC00668 LINC00680 LINC00682 LINC00706 LINC00707 LINC00853 LINC00856 LINC00857 LINC00869 LINC00877 LINC00881 LINC00886
LINC00896 LINC00898 LINC00910 LINC00921 LINC00941 LINC00957 LINC00958 LINC00964 LINC00968 LINC00996 LINC01003 LINC01010 LINC01012 LINC01029 LINC01089 LINC01091 LINC01095 LINC01098 LINC01115 LINC01116 LINC01124 LINC01126 LINC01128 LINC01132 LINC01133
LINC01134 LINC01144 LINC01152 LINC01162 LINC01169 LINC01176 LINC01192 LINC01204 LINC01257 LINC01258 LINC01270 LINC01271 LINC01273 LINC01275 LINC01278 LINC01280 LINC01283 LINC01285 LINC01287 LINC01315 LINC01333 LINC01336 LINC01342 LINC01347 LINC01348
LINC01353 LINC01356 LINC01359 LINC01366 LINC01391 LINC01392 LINC01399 LINC01409 LINC01410 LINC01411 LINC01426 LINC01431 LINC01433 LINC01446 LINC01465 LINC01480 LINC01484 LINC01485 LINC01504 LINC01506 LINC01508 LINC01513 LINC01524 LINC01547 LINC01559
LINC01569 LINC01572 LINC01585 LINC01589 LINC01600 LINC01607 LINC01619 LINC01623 LINC01635 LINC01664 LINC01686 LINC01695 LINC01703 LINC01704 LINC01716 LINC01730 LINC01732 LINC01767 LINC01778 LINC01779 LINC01806 LINC01812 LINC01821 LINC01825 LINC01833
LINC01843 LINC01852 LINC01910 LINC01914 LINC01923 LINC01960 LINC01962 LINC01970 LINC01972 LINC02015 LINC02018 LINC02026 LINC02028 LINC02029 LINC02068 LINC02090 LINC02098 LINC02102 LINC02111 LINC02166 LINC02168 LINC02174 LINC02175 LINC02202 LINC02205
LINC02210 LINC02210-CRHR1 LINC02226 LINC02253 LINC02259 LINC02265 LINC02288 LINC02294 LINC02321 LINC02328 LINC02331 LINC02343 LINC02356 LINC02361 LINC02363 LINC02366 LINC02404 LINC02410 LINC02432 LINC02453 LINC02458 LINC02473 LINC02482 LINC02532 LINC02541
LINC02542 LINC02550 LINC02569 LINC02572 LINC02577 LINC02583 LINC02608 LINC02609 LINC02610 LINC02614 LINC02615 LINC02642 LINC02643 LINC02709 LINC02711 LINC02722 LINC02724 LINC02739 LINC02742 LINC02747 LINC02749 LINC02756 LINC02757 LINC02762 LINC02777
LINC02790 LINC02831 LINC02845 LINC02846 LINC02851 LINC02863 LINC02870 LINC02882 LINC02889 LINC02901 LINC02914 LINC02920 LINC02950 LINC02980 LINC02983 LINC02984 LINC02985 LINC02987 LINC03009 LINC03011 LINC03014 LINC03015 LINC03018 LINC03033 LINC03051
LINC03052 LINC03057 LINC03062 LINC03064 LINC03100 LINC03102 LINC03121 LINC03140 LINC03143 LINC03146 LINC03234 LINC03235 LINGO1 LINGO1-AS2 LINS1 LIPA LIPE LIPG LIPH LIPT1 LIPT2 LIPT2-AS1 LITAF LITATS1 LIX1L
LIX1L-AS1 LLGL1 LLGL2 LLPH LLPH-DT LMAN1 LMAN1L LMAN2 LMAN2L LMBR1 LMBR1L LMBRD1 LMBRD2 LMF1 LMF2 LMLN LMNA LMNB1 LMNB1-DT LMNB2 LMNTD2 LMO2 LMO4 LMO7 LMO7-AS1
LMTK2 LMTK3 LNC-LBCS LNCATV LNCOC1 LNCTAM34A LNP1 LNPEP LNPK LNX1 LNX1-AS2 LNX2 LOC100128059 LOC100129844 LOC100130612 LOC100131041 LOC100131465 LOC100131496 LOC100287290 LOC100287808 LOC100288637 LOC100289230 LOC100419293 LOC100419318 LOC100420066
LOC100420944 LOC100421028 LOC100422399 LOC100505985 LOC100506235 LOC100506937 LOC100507053 LOC100507250 LOC100652758 LOC100996437 LOC100996660 LOC101926907 LOC101926956 LOC101927018 LOC101927143 LOC101927495 LOC101927572 LOC101927588 LOC101927609 LOC101927661 LOC101927687 LOC101927702 LOC101927769 LOC101927793 LOC101928008
LOC101928053 LOC101928093 LOC101928188 LOC101928389 LOC101928565 LOC101928596 LOC101928893 LOC101928894 LOC101928924 LOC101928994 LOC101929106 LOC101929408 LOC101929494 LOC101929566 LOC101929609 LOC102723324 LOC102723335 LOC102723413 LOC102723701 LOC102724023 LOC102724159 LOC102724594 LOC105274304 LOC105369147 LOC105369187
LOC105369908 LOC105370047 LOC105370103 LOC105370489 LOC105370777 LOC105370921 LOC105370947 LOC105371006 LOC105371062 LOC105371083 LOC105371129 LOC105371279 LOC105371430 LOC105371574 LOC105371773 LOC105372165 LOC105372295 LOC105372430 LOC105372435 LOC105372480 LOC105372988 LOC105373418 LOC105373496 LOC105373888 LOC105373974
LOC105374768 LOC105375743 LOC105375903 LOC105375924 LOC105376219 LOC105376314 LOC105376805 LOC105377134 LOC105377155 LOC105378482 LOC105378933 LOC105379109 LOC105379327 LOC107984010 LOC107984377 LOC107984643 LOC107984948 LOC107985433 LOC107985532 LOC107985688 LOC107986277 LOC107986837 LOC115308161 LOC122526780 LOC124900193
LOC124900196 LOC124900226 LOC124900256 LOC124900268 LOC124900275 LOC124900291 LOC124900322 LOC124900339 LOC124900352 LOC124900372 LOC124900375 LOC124900409 LOC124900414 LOC124900430 LOC124900476 LOC124900516 LOC124900530 LOC124900531 LOC124900555 LOC124900562 LOC124900886 LOC124901355 LOC124901405 LOC124901449 LOC124901619
LOC124901990 LOC124902062 LOC124902108 LOC124902280 LOC124902453 LOC124902573 LOC124902629 LOC124902769 LOC124902828 LOC124902923 LOC124903031 LOC124903037 LOC124903523 LOC124903567 LOC124903629 LOC124903667 LOC124903852 LOC124903956 LOC124904048 LOC124904154 LOC124904478 LOC124904522 LOC124904535 LOC124904544 LOC124904546
LOC124904642 LOC124904669 LOC124904795 LOC124904890 LOC124904917 LOC124904986 LOC124905013 LOC124905119 LOC124905134 LOC124905166 LOC124906209 LOC124906377 LOC124906892 LOC124907725 LOC124909376 LOC124909446 LOC127814295 LOC284788 LOC388282 LOC389602 LOC390332 LOC613206 LOC729532 LOC730098 LOC791091
LOC93429 LOH12CR2 LONP1 LONP2 LONRF1 LONRF3 LOXL2 LOXL3 LPAR1 LPAR5 LPAR6 LPCAT1 LPCAT2 LPCAT3 LPCAT4 LPGAT1 LPGAT1-AS1 LPIN1 LPIN2 LPIN3 LPP LPP-AS2 LPXN LRATD2 LRBA
LRCH1 LRCH3 LRCH4 LRFN3 LRFN4 LRG1 LRGUK LRIF1 LRIG1 LRIG2 LRIG2-DT LRIG3 LRMDA LRP1 LRP10 LRP11 LRP12 LRP2BP LRP3 LRP4-AS1 LRP6 LRPAP1 LRPPRC LRR1 LRRC1
LRRC14 LRRC20 LRRC23 LRRC25 LRRC27 LRRC28 LRRC3 LRRC3-DT LRRC31 LRRC32 LRRC36 LRRC37A3 LRRC37A5P LRRC37A6P LRRC37B LRRC40 LRRC41 LRRC42 LRRC45 LRRC46 LRRC47 LRRC49 LRRC51 LRRC56 LRRC57
LRRC58 LRRC59 LRRC61 LRRC71 LRRC73 LRRC74B LRRC75B LRRC8A LRRC8B LRRC8C LRRC8C-DT LRRC8D LRRC8E LRRCC1 LRRFIP1 LRRFIP2 LRRIQ3 LRRK1 LRRK2 LRRN1 LRRN4 LRRTM4-AS1 LRSAM1 LRTM1 LRWD1
LSG1 LSM1 LSM10 LSM11 LSM12 LSM14B LSM2 LSM4 LSM5 LSM6 LSM7 LSM8 LSR LSS LST1 LTA4H LTAP1 LTB4R LTB4R2 LTBP1 LTBP2 LTBP3 LTBP4 LTBR LTK
LTN1 LTO1 LTV1 LUARIS LUC7L LUC7L2 LUC7L3 LUCAT1 LURAP1L-AS1 LUZP1 LXN LY6K LY86 LY96 LYAR LYL1 LYN LYNX1 LYPD3 LYPD5 LYPD6 LYPLA1 LYPLA2 LYPLAL1 LYPLAL1-DT
LYRM1 LYRM2 LYRM4 LYRM7 LYRM9 LYSET LYSMD1 LYSMD3 LYSMD4 LYST LYZ LZIC LZTFL1 LZTR1 LZTS1 LZTS2 LZTS3 M1AP M6PR MAB21L4 MACC1 MACF1 MACIR MACO1 MACROD1
